TG(18:3(6Z,9Z,12Z)/20:1(11Z)/20:4(8Z,11Z,14Z,17Z))
Homo sapiens, Harmonizome dataset HMDB Metabolites of Enzymes

Link: http://www.hmdb.ca/metabolites/HMDB53008
Set type: metabolite
Association: protein-metabolite associations by manual literature curation
Measurement: association by literature curation

Genes (34):
- APOA1 (apolipoprotein A1)
- APOA4 (apolipoprotein A4)
- APOA5 (apolipoprotein A5)
- APOB (apolipoprotein B)
- APOC3 (apolipoprotein C3)
- APOE (apolipoprotein E)
- CD36 (CD36 molecule (CD36 blood group))
- CEL (carboxyl ester lipase)
- CES1 (carboxylesterase 1)
- CETP (cholesteryl ester transfer protein)
- CPT1A (carnitine palmitoyltransferase 1A)
- CPT1B (carnitine palmitoyltransferase 1B)
- CPT2 (carnitine palmitoyltransferase 2)
- DGAT1 (diacylglycerol O-acyltransferase 1)
- DGAT2 (diacylglycerol O-acyltransferase 2)
- LIPA (lipase A, lysosomal acid type)
- LIPC (lipase C, hepatic type)
- LIPE (lipase E, hormone sensitive type)
- LIPF (lipase F, gastric type)
- LIPG (lipase G, endothelial type)
- LPL (lipoprotein lipase)
- MGLL (monoglyceride lipase)
- MOGAT1 (monoacylglycerol O-acyltransferase 1)
- MOGAT2 (monoacylglycerol O-acyltransferase 2)
- MOGAT3 (monoacylglycerol O-acyltransferase 3)
- MTTP (microsomal triglyceride transfer protein)
- P4HB (prolyl 4-hydroxylase subunit beta)
- PLB1 (phospholipase B1)
- PNLIP (pancreatic lipase)
- PNLIPRP1 (pancreatic lipase related protein 1)
- PNLIPRP2 (pancreatic lipase related protein 2 (gene/pseudogene))
- PNPLA3 (patatin like domain 3, 1-acylglycerol-3-phosphate O-acyltransferase)
- PNPLA4 (patatin like domain 4, phospholipase and triacylglycerol lipase)
- SLC27A1 (solute carrier family 27 member 1)
